# regulation of nematode larval development (GO:0061062)

Organism: Caenorhabditis elegans
Source: WormEnrichr library GO Biological Process GeneRIF Predicted zscore
Set type: genes predicted for the term from their co-expression with genes already linked to it

Genes (200):
crb-1, W06H8.6, Y39G10AR.11, madd-2, coh-1, F46H5.4, lrch-1, dnbp-1, din-1, F53B3.5, atgp-1, cnt-2, mig-15, ebax-1, igcm-1, Y64G10A.7, alg-1, unc-53, dip-2, ldb-1, tag-278, T28D6.4, pac-1, mig-10, lin-17,
F26F12.3, tsp-14, sor-1, smp-1, zag-1, lgl-1, unc-70, unc-33, rsf-1, set-16, ten-1, efn-2, frm-3, ftt-2, K09F5.6, F11D5.1, rrc-1, lit-1, ttx-1, shn-1, C11E4.6, plx-2, ceh-20, unc-115, apb-1,
chd-7, lin-59, apa-2, rpm-1, gei-8, unc-6, lron-11, Y67D8C.9, bug-1, F54E4.3, nhr-25, gogo-1, B0198.3, fln-2, ncam-1, C02B10.3, unc-83, cdh-3, grk-1, gei-4, sup-37, frm-5.1, daf-19, sma-9, syg-2,
asd-2, blmp-1, egl-30, bed-2, inx-1, F14B8.5, rho-1, dys-1, ajm-1, ptp-3, syd-1, klc-2, F43B10.1, hmr-1, C06B8.7, hlb-1, aat-3, nlr-1, R04E5.8, unc-44, pha-4, dgn-1, cutl-28, C16H3.3, C35E7.4,
atf-6, chts-1, atf-2, grdn-1, snf-1, F10G8.8, rig-1, ttyh-1, kal-1, hpk-1, pqn-41, gap-2, Y75B8A.6, rig-3, jac-1, R03H10.2, ceh-6, vab-3, let-526, agr-1, clc-8, C05A9.2, tln-1, igcm-3, dep-1,
nsy-1, unc-5, arrd-25, daf-3, mig-6, set-19, scd-1, ncx-3, exc-7, magi-1, inx-5, egl-44, sdn-1, nab-1, dlg-1, slo-1, attf-4, egl-19, mec-8, cdh-1, F47G4.4, jph-1, jmjd-3.1, sup-12, cbp-1,
frm-2, C05E11.3, zoo-1, ptp-1, fmil-1, cam-1, apl-1, bam-2, syd-9, F57A8.1, aex-3, tmc-2, afd-1, hst-3.2, frm-7, uig-1, tol-1, miz-1, dsh-1, dpy-21, hbl-1, myrf-2, egl-46, rgl-1, ddr-1,
dex-1, F14B4.1, toca-1, unc-73, syg-1, F33G12.6, mig-38, zfh-2, gpb-1, spc-1, zfp-1, ptrn-1, T19C4.1, F07C6.4, ddr-2, toe-4, W03G11.4, F52G3.1, syd-2, sax-3, hlh-30, nsy-4, ZK287.1, cdh-9, mab-20
